Gene list: PC(20:1(11Z)/20:3(8Z,11Z,14Z))
Species: Homo sapiens
Database: Harmonizome dataset HMDB Metabolites of Enzymes
Link: http://www.hmdb.ca/metabolites/HMDB08311
Set type: metabolite
Association: protein-metabolite associations by manual literature curation
Measurement: association by literature curation

Genes (77):
- ATP11C (ATPase phospholipid transporting 11C (ATP11C blood group))
- ATP8A1 (ATPase phospholipid transporting 8A1)
- LYPLA2 (lysophospholipase 2)
- PLD4 (phospholipase D family member 4)
- PITPNA (phosphatidylinositol transfer protein alpha)
- SGMS2 (sphingomyelin synthase 2)
- LPCAT3 (lysophosphatidylcholine acyltransferase 3)
- SGMS1 (sphingomyelin synthase 1)
- ATP11B (ATPase phospholipid transporting 11B (putative))
- ATP10A (ATPase phospholipid transporting 10A (putative))
- ATP11A (ATPase phospholipid transporting 11A)
- PCYT1B (phosphate cytidylyltransferase 1B, choline)
- SCGB1A1 (secretoglobin family 1A member 1)
- PLSCR2 (phospholipid scramblase 2)
- PLA2G2F (phospholipase A2 group IIF)
- PLD6 (phospholipase D family member 6)
- PLA2G12A (phospholipase A2 group XIIA)
- PITPNM1 (phosphatidylinositol transfer protein membrane associated 1)
- LRAT (lecithin retinol acyltransferase)
- PNPLA6 (patatin like domain 6, lysophospholipase)
- PLD3 (phospholipase D family member 3)
- PLSCR3 (phospholipid scramblase 3)
- ATP10D (ATPase phospholipid transporting 10D (putative))
- PLSCR4 (phospholipid scramblase 4)
- PLA2G3 (phospholipase A2 group III)
- LPCAT1 (lysophosphatidylcholine acyltransferase 1)
- PLA2G10 (phospholipase A2 group X)
- PLD2 (phospholipase D2)
- PCTP (phosphatidylcholine transfer protein)
- PLB1 (phospholipase B1)
- CEPT1 (choline/ethanolamine phosphotransferase 1)
- ABCB4 (ATP binding cassette subfamily B member 4)
- PLA2G4A (phospholipase A2 group IVA)
- ARFGAP1 (ARF GTPase activating protein 1)
- PLA2G4F (phospholipase A2 group IVF)
- ATP9A (ATPase phospholipid transporting 9A)
- PLA2G2C (phospholipase A2 group IIC)
- ATP10B (ATPase phospholipid transporting 10B (putative))
- PEBP4 (phosphatidylethanolamine binding protein 4)
- LYPLA1 (lysophospholipase 1)
- CLC (Charcot-Leyden crystal galectin)
- PLA2G4B (phospholipase A2 group IVB)
- PLA2G2A (phospholipase A2 group IIA)
- PLA2G15 (phospholipase A2 group XV)
- PEMT (phosphatidylethanolamine N-methyltransferase)
- PITPNM3 (PITPNM family member 3)
- PITPNB (phosphatidylinositol transfer protein beta)
- LCAT (lecithin-cholesterol acyltransferase)
- PLA2G4D (phospholipase A2 group IVD)
- PLD1 (phospholipase D1)
- APOA5 (apolipoprotein A5)
- PLA2G1B (phospholipase A2 group IB)
- ATP8B4 (ATPase phospholipid transporting 8B4 (putative))
- PLA2G4C (phospholipase A2 group IVC)
- PLSCR1 (phospholipid scramblase 1)
- MOGAT2 (monoacylglycerol O-acyltransferase 2)
- LPCAT2 (lysophosphatidylcholine acyltransferase 2)
- PEBP1 (phosphatidylethanolamine binding protein 1)
- PLCD3 (phospholipase C delta 3)
- PLA2G4E (phospholipase A2 group IVE)
- PITPNM2 (phosphatidylinositol transfer protein membrane associated 2)
- PLA2G12B (phospholipase A2 group XIIB)
- PCYT1A (phosphate cytidylyltransferase 1A, choline)
- PLA2G5 (phospholipase A2 group V)
- PLA2G2E (phospholipase A2 group IIE)
- ATP8A2 (ATPase phospholipid transporting 8A2)
- PLSCR5 (phospholipid scramblase family member 5)
- PTDSS1 (phosphatidylserine synthase 1)
- CHKA (choline kinase alpha)
- ATP8B2 (ATPase phospholipid transporting 8B2)
- PLA2G2D (phospholipase A2 group IID)
- BDH1 (3-hydroxybutyrate dehydrogenase 1)
- PLA2G6 (phospholipase A2 group VI)
- ATP8B1 (ATPase phospholipid transporting 8B1)
- PLTP (phospholipid transfer protein)
- CHPT1 (choline phosphotransferase 1)
- ATP8B3 (ATPase phospholipid transporting 8B3)
